Disease: brain glioma
Species: Rattus norvegicus
Database: Alliance of Genome Resources disease annotations
Description: A brain cancer that has material basis in glial cells.
Identifier: DOID:0060108
Synonyms: Familial Glioma of Brain
Parent terms: is a brain cancer; is a high grade glioma
Child terms with annotated genes: brain glioblastoma multiforme (5); chordoid glioma (1); brain stem glioma (1); optic nerve glioma (1)
Evidence codes: IDA direct assay; IEA electronic annotation; IEP expression pattern

Associated genes (19):
- Bcl2 (BCL2, apoptosis regulator): marker, IEP PMID:27255231 | implicated, IDA PMID:29324390
- Casp3 (caspase 3): implicated, IDA PMID:29324390
- Mir21 (microRNA 21): marker via orthology, IEA based on MIR21 (Hsa)
- Xrcc1 (X-ray repair cross complementing 1): implicated via orthology, IEA based on XRCC1 (Hsa)
- Fadd (Fas associated via death domain): marker, IEP PMID:27255231
- Adam3 (ADAM metallopeptidase domain 3A): implicated via orthology, IEA based on ADAM3A (Hsa)
- Bax (BCL2 associated X, apoptosis regulator): implicated, IDA PMID:29324390 | marker, IEP PMID:27255231
- Gapdh (glyceraldehyde-3-phosphate dehydrogenase): marker, IEP PMID:26032618
- Faslg (Fas ligand): implicated, IDA PMID:29324390
- Vegfa (vascular endothelial growth factor A): marker via orthology, IEA based on VEGFA (Hsa)
- Fas (Fas cell surface death receptor): implicated, IDA PMID:29324390
- Xrcc3 (X-ray repair cross complementing 3): implicated via orthology, IEA based on XRCC3 (Hsa)
- Egfr (epidermal growth factor receptor): implicated via orthology, IEA based on EGFR (Hsa)
- H3f3a (H3.3 histone A): implicated via orthology, IEA based on H3-3A (Hsa)
- Pik3cb (phosphatidylinositol-4,5-bisphosphate 3-kinase, catalytic subunit beta): implicated via orthology, IEA based on Pi3K92E (Dme)
- Ptprb (protein tyrosine phosphatase, receptor type, B): marker via orthology, IEA based on PTPRB (Hsa)
- Foxa1 (forkhead box A1): marker via orthology, IEA based on FOXA1 (Hsa)
- Kdr (kinase insert domain receptor): marker via orthology, IEA based on KDR (Hsa)
- Pik3cd (phosphatidylinositol-4,5-bisphosphate 3-kinase, catalytic subunit delta): implicated via orthology, IEA based on Pi3K92E (Dme)

Further genes annotated to more specific terms (8):
- Eef2 (eukaryotic translation elongation factor 2)
- Lrrc32 (leucine rich repeat containing 32)
- Mir139 (microRNA 139)
- Ncam1 (neural cell adhesion molecule 1)
- Nf1 (neurofibromin 1)
- Pdgfra (platelet derived growth factor receptor alpha)
- Prkca (protein kinase C, alpha)
- Sufu (SUFU negative regulator of hedgehog signaling)
